Organism: Homo sapiens
Source: miEAA, miRTarBase mature

microRNAs (46):
- hsa-miR-520d-3p
- hsa-miR-20b-5p
- hsa-miR-106a-5p
- hsa-miR-3609
- hsa-miR-520g-3p
- hsa-miR-5589-5p
- hsa-miR-302e
- hsa-miR-6504-3p
- hsa-miR-140-3p
- hsa-miR-548ah-5p
- hsa-miR-373-3p
- hsa-miR-186-3p
- hsa-miR-302d-3p
- hsa-miR-6512-3p
- hsa-miR-3934-5p
- hsa-miR-520c-3p
- hsa-miR-7151-3p
- hsa-miR-372-3p
- hsa-miR-512-5p
- hsa-miR-512-3p
- hsa-miR-4524a-3p
- hsa-miR-520a-3p
- hsa-miR-4731-5p
- hsa-miR-5586-5p
- hsa-miR-20a-5p
- hsa-miR-545-3p
- hsa-miR-302a-3p
- hsa-miR-5089-5p
- hsa-miR-519d-3p
- hsa-miR-302c-3p
- hsa-miR-520b-3p
- hsa-miR-150-5p
- hsa-miR-526b-3p
- hsa-miR-6506-5p
- hsa-miR-6720-5p
- hsa-miR-520e-3p
- hsa-miR-520h
- hsa-miR-302b-3p
- hsa-miR-6778-3p
- hsa-miR-619-5p
- hsa-miR-6849-3p
- hsa-miR-93-5p
- hsa-miR-6807-5p
- hsa-miR-17-5p
- hsa-miR-552-3p
- hsa-miR-106b-5p

microRNA set: CCDC198
